Interfollicular epidermis, Skin
Mus musculus, singleCellBase

Papers: Single-cell transcriptomics of 20 Mouse organs creates a Tabula Muris
Tissue: Skin

Markers, PMID 30283141 (4):
Itga6, Krt10, Krt14, Top2a
